palatoquadrate arch
Danio rerio, ZFIN single-gene phenotypes, by affected structure or process

The dorsal portion of the first pharyngeal arch, comprising the upper jaw.

Identifier: ZFA:0001272
Synonyms: dorsal mandibular arch; dorsal visceral arch 1; upper jaw; upper pharyngeal jaw
Parent terms: is a anatomical entity; is a anatomical cluster; part of suspensorium; part of oral region; part of mandibular arch skeleton
Child terms with annotated genes: metapterygoid (2); maxilla (22); premaxilla (5); quadrate (17); ectopterygoid (3); entopterygoid (13); palatoquadrate cartilage (141)
Aspect: zebrafish anatomy

Genes whose perturbation gives this phenotype (37):
- barx1 (BARX homeobox 1): (bony projection decreased length) barx1<fh330/fh330> ZDB-PUB-130703-13; (bony projection decreased length) barx1<fh331/fh331> ZDB-PUB-130703-13
- duk: (decreased size) duk<tft102/tft102> (AB) ZDB-PUB-110119-23
- pappa2 (pappalysin 2): (decreased size) WT + MO3-pappa2 + MO4-tp53 ZDB-PUB-140923-23; (absent) WT + MO2-pappa2 + MO4-tp53 ZDB-PUB-140923-23; (absent) WT + MO3-pappa2 + MO4-tp53 ZDB-PUB-140923-23; 3 more
- fam20b (FAM20B glycosaminoglycan xylosylkinase): (decreased length) fam20b<b1127/b1127> (AB) ZDB-PUB-110914-16
- unm_th5d: (quality) unm_th5d<th5d> ZDB-PUB-060503-2
- unm_te292d: (morphology) unm_te292d<te292d/te292d> ZDB-PUB-970210-30; (quality) unm_te292d<te292d> ZDB-PUB-060503-2
- irx7 (iroquois homeobox 7): (fused with hyomandibula) irx7<el540/el540> ZDB-PUB-210803-8
- tbx1 (T-box transcription factor 1): (quality) tbx1<tu285/tu285> ZDB-PUB-060503-2
- foxl1 (forkhead box L1): (cartilage element decreased size) foxl1<nfl1/nfl1> (AB) ZDB-PUB-220728-10
- grhl3 (grainyhead like transcription factor 3): (hypoplastic) WT + MO2-grhl3 ZDB-PUB-140611-1
- unm_tq253g: (quality) unm_tq253g<tq253g> ZDB-PUB-060503-2
- acvrl1 (activin A receptor like type 1): (decreased length) acvrl1<y6/y6> ZDB-PUB-080512-6
- unm_tz249: (morphology) unm_tz249<tz249/tz249> ZDB-PUB-970210-32; (quality) unm_tz249<tz249> ZDB-PUB-060503-2
- gdf11 (growth differentiation factor 11): (anterior region protruding) gdf11<b1396/b1396> ZDB-PUB-210612-1
- tcf7l1a (transcription factor 7 like 1a): (morphology) tcf7l1a<m881/m881> (AB) ZDB-PUB-001102-1
- sp7 (Sp7 transcription factor): (truncated) sp7<hu2790/hu2790> ZDB-PUB-160320-10; (decreased thickness) sp7<hu2790/hu2790> ZDB-PUB-180208-3
- msmo1 (methylsterol monooxygenase 1): (endochondral element punctate) msmo1<nu7/nu7> ZDB-PUB-200521-6; (ossification increased process quality) msmo1<nu7/nu7> ZDB-PUB-200521-6; (ossification increased process quality) msmo1<nu81/+>; msmo1<nu7/+> ZDB-PUB-200521-6; 1 more
- unm_tx238c: (morphology) unm_tx238c<tx238c/tx238c> ZDB-PUB-970210-30; (quality) unm_tx238c<tx238c> ZDB-PUB-060503-2
- unm_tc4: (quality) unm_tc4<tc4> ZDB-PUB-060503-2; (morphology) unm_tc4<tc4/tc4> ZDB-PUB-970210-30
- mynn (myoneurin): (absence of anatomical entity) mynn<ioz054Gt/ioz054Gt> ZDB-PUB-220622-19
- wnt9b (wingless-type MMTV integration site family, member 9B): (increased amount) AB + MO2-wnt9b ZDB-PUB-151112-9; (increased distribution) AB + MO2-wnt9b ZDB-PUB-151112-9
- poc1b (POC1 centriolar protein B): (decreased length) WT + MO1-poc1b ZDB-PUB-091221-11; (malformed) WT + MO1-poc1b ZDB-PUB-091221-11
- cygb1 (cytoglobin 1): (dysplastic) cygb1<sud20/sud20> (RW) ZDB-PUB-201229-21
- unm_to259b: (quality) unm_to259b<to259b> ZDB-PUB-060503-2; (morphology) unm_to259b<to259b/to259b> ZDB-PUB-970210-30
- cyp26b1 (cytochrome P450 family 26 subfamily B member 1): (protruding) cyp26b1<ti230g/ti230g> ZDB-PUB-970210-30; (quality) cyp26b1<ti230g/ti230g> ZDB-PUB-060503-2
- unm_ti236: (quality) unm_ti236<ti236> ZDB-PUB-060503-2; (morphology) unm_ti236<ti236/ti236> ZDB-PUB-970210-30
- chn: (absent) chn<b146> (AB) ZDB-PUB-961014-987
- sox9a (SRY-box transcription factor 9a): (quality) sox9a<tw37/tw37> ZDB-PUB-060503-2
- unc45a (unc-45 myosin chaperone A): (decreased length) unc45a<tr12/tr12> ZDB-PUB-080512-6; (decreased length) unc45a<tr12/tr12>; la116Tg; sd2Tg ZDB-PUB-080512-6
- unm_tg414a: (quality) unm_tg414a<tg414a> ZDB-PUB-060503-2
- bka: (decreased size) bka<tft38/tft38> (AB) ZDB-PUB-110119-23
- knz: (decreased size) knz<tft78/+> (AB) ZDB-PUB-110119-23; (morphology) knz<tft78/+> (AB) ZDB-PUB-110119-23
- tnnt2a (troponin T type 2a (cardiac)): (decreased length) WT + MO1-tnnt2a ZDB-PUB-080512-6
- rerea (arginine-glutamic acid dipeptide (RE) repeats a): (quality) rerea<tw220c/tw220c> ZDB-PUB-060503-2; (morphology) rerea<tw220c/tw220c> ZDB-PUB-970210-29
- wnt11f2 (wnt 11, family member 2): (quality) wnt11f2<tz216/tz216> ZDB-PUB-060503-2
- koi: (quality) koi<tl226d/tl226d> ZDB-PUB-060503-2; (morphology) koi<tl226d/tl226d> ZDB-PUB-970210-30
- itpr1b (inositol 1,4,5-trisphosphate receptor, type 1b): (decreased size) WT + MO3-itpr1b ZDB-PUB-210323-7; (decreased size) WT + MO4-itpr1b ZDB-PUB-210323-7

Further genes annotated to more specific terms (151):
smarcal1, pbx4, disc1, rfc2, prdm1a, vgll2a, crispld2, alx1, mkxa, polr1c, caspa, prdm16, cyp1b1, tshz2, wnt5b, acvr2aa, stat3, jag1b, marcksb, wls, ltv1, nolc1, fgfrl1a, s1pr2, tgfb3,
pth1a, ube2ib, kat2a, psmc6, tfap2e, specc1, edn1, gpc4, pls3, cdkl5, cnbpa, creb3l2, dcaf7, wnt16, fgf8a, rfc5, nup107, dlx6a, rbm24a, nup62l, colec11, phf21ab, hmgcrb, smarca4a, sox9b,
skib, adamts2a, scxa, src, cax1, psmb1, esr1, med14, meis1b, hes4, masp1, fn1a, runx3, ece1, fscn1a, chd7, shox, marcksa, tp73, erc1b, wars1, col11a1a, nansa, nkx2-3, nucleolin,
ids, dlx2a, dlx5a, eif3ea, wib, gpatch3, jag1a, clcn7, ccn2a, apa, foxc1a, fam50a, fgf20a, fgfr3, fgf10a, fat3a, spns2, foxi1, dmrt2b, tfap2a, ostn, pmm2, uxs1, lit, gcm2,
unm_tft72, gnptab, kat2b, vwa1, h3-3a, dcn, brpf1, bil, myf5, polr1d, stra6, trpm7, sox32, kdm6a, b4galt7, macc1, nomo, tasp1, wdr11, vdrb, ip6k2a, hdac4, gon4lb, rix, smc5,
notch2, dlx1a, ccn6, hdac1, esr2a, fosab, bum, acvr2ba, tmem165, mecom, ocrl, nkx3-2, furina, faf1, disp1, pitx2, plcb3, aldh1a2, mmachc, ahr2, unm_tx224, nkx2-5, egr1, slc10a7, dchs2,
unc45b
